Set: Amino sugar and nucleotide sugar metabolism
Species: Caenorhabditis elegans
Database: WormEnrichr library KEGG 2019
Set type: genes taking part in a curated pathway

Genes (35):
- cht-1 (putative endochitinase)
- hex-1 (Beta-hexosaminidase A)
- pgm-3 (Phosphoacetylglucosamine mutase)
- gmd-2 (GDP-mannose 4,6 dehydratase 2)
- hpo-19 (NADH-cytochrome b5 reductase)
- T05H4.4 (NADH-cytochrome b5 reductase)
- Y47D9A.1 (Nucleotidyl transferase domain-containing protein)
- gfat-1 (glutamine--fructose-6-phosphate transaminase (isomerizing))
- C05C8.7 (mannose-6-phosphate isomerase)
- W06B4.2 (N-acetyl-D-glucosamine kinase)
- sqv-1 (UDP-glucuronate decarboxylase)
- rml-4 (NAD(P)-bd_dom domain-containing protein;dTDP-D-glucose 4,6-dehydratase)
- cht-4 (GH18 domain-containing protein)
- gfat-2 (glutamine--fructose-6-phosphate transaminase (isomerizing))
- F52B11.2 (putative phosphomannomutase)
- pgm-1 (phosphoglucomutase (alpha-D-glucose-1,6-bisphosphate-dependent))
- T03F6.3 (Glucosamine-6-phosphate deaminase)
- Y52B11A.3 (Cytochrome-b5 reductase;cytochrome-b5 reductase)
- gna-1 (Glucosamine 6-phosphate N-acetyltransferase)
- C36A4.4 (putative UDP-N-acetylglucosamine pyrophosphorylase)
- tag-335 (Mannose-1-phosphate guanylyltransferase catalytic subunit beta)
- gpi-1 (Glucose-6-phosphate isomerase)
- ZK632.4 (putative mannose-6-phosphate isomerase)
- F59B2.3 (N-acetylglucosamine-6-phosphate deacetylase)
- bre-1 (GDP-mannose 4,6 dehydratase 1)
- chs-1 (Chitin synthase chs-1)
- hxk-1 (Phosphotransferase)
- pgm-2 (PGM_PMM_I domain-containing protein;Phosphoglucomutase-2)
- ZK1058.3 (putative galactose-1-phosphate uridylyltransferase)
- gale-1 (UDP-glucose 4-epimerase)
- ger-1 (GDP-L-fucose synthase)
- rml-1 (UTP--glucose-1-phosphate uridylyltransferase)
- chs-2 (Chitin synthase chs-2;chitin synthase)
- K03H1.13 (GDP-fucose pyrophosphorylase domain-containing protein)
- sqv-4 (UDP-glucose 6-dehydrogenase)
